Organism: Rattus norvegicus
Source: Alliance of Genome Resources disease annotations
Evidence codes: IEA electronic annotation

Associated genes (1):
- Whrn (whirlin): implicated via orthology, IEA based on WHRN (Hsa), Whrn (Mmu)

Disease: Usher syndrome type 2D
An Usher syndrome type 2 that has material basis in by homozygous or compound heterozygous mutation in the WHRN gene on chromosome 9q32.
Identifier: DOID:0110840
Synonyms: USH2D; Usher syndrome, type IID; WHRN-RELATED DISORDERS
Parent terms: is a Usher syndrome type 2
